Compound: PD231589
Species: Homo sapiens
Database: Probes & Drugs

Targets (8):
- ALDH1A1 (aldehyde dehydrogenase 1 family member A1): biochemical pActivity 5.05
- NPC1 (NPC intracellular cholesterol transporter 1): biochemical pActivity 5.5
- RAB9A (RAB9A, member RAS oncogene family): biochemical pActivity 5.7
- KDM4E (lysine demethylase 4E): biochemical pActivity 4.6
- MAPT (microtubule associated protein tau): biochemical pActivity 4.7
- TGR: biochemical pActivity 4.3
- HPGD (15-hydroxyprostaglandin dehydrogenase): biochemical pActivity 4.55
- GAA (alpha glucosidase): biochemical pActivity 4.55
